Organism: Homo sapiens
Source: Enrichr library Human Gene Atlas
Set type: genes expressed above or below average in a tissue or tissue sample
Resource: http://biogps.org/downloads/

Genes (551):
ABCB10, ABCB6, ABCB7, ABCB9, ABCC13, ABCC4, ABCC5, ABCG2, ACHE, ACKR1, ACP1, ACSL6, ACTR1A, ADAMTS13, ADAT1, ADD2, ADIPOR1, AEN, AGO2, AGPAT4, AHSP, AKAP8L, ALAD, ALAS2, AMMECR1,
AMPD3, ANAPC15, ANK1, ANKLE1, ANKRD35, ANP32B, ANP32E, AP2A1, AP2B1, AP2S1, ARHGAP19, ARHGEF12, ARMC8, ART4, ASCC2, ASF1A, ASH2L, ASPM, ATAD2, ATAD5, ATG14, ATG4A, ATG4D, ATOSB, ATP7A,
AURKA, BABAM1, BAG1, BAZ1B, BCL2L1, BIRC5, BLVRB, BMP2K, BNIP3L, BORA, BPGM, BRAP, BRF2, BSDC1, BSG, BTG3, BTRC, C1D, C1GALT1, C6orf120, C9orf40, C9orf78, CA1, CA2, CARD14,
CAT, CCDC117, CCDC15, CCNA2, CCNB1, CCNDBP1, CCNE2, CCNF, CCRL2, CCS, CD36, CD58, CDC20, CDC25A, CDC27, CDC34, CDC6, CDCA4, CDK1, CDKN2C, CDKN2D, CDYL, CEACAM16, CENPE, CENPF,
CENPN, CENPT, CEP76, CEP85, CHAC2, CHPT1, CHST2, CIZ1, CKAP2, CKAP2L, CLCN3, CLIC2, CLK3, CMAS, CNPPD1, COL6A1, CPOX, CRADD, CROCCP2, CTSE, CUL4A, CYBRD1, CYP2C9, CYTOR, DCAF11,
DCAF12, DCAF6, DCAF8, DCK, DCUN1D1, DDX11, DENND4A, DHFR, DHX29, DLGAP5, DMTN, DNAJC9, DPM2, DYNC2I2, E2F1, E2F2, E2F4, E2F8, ECT2, EHBP1L1, EIF1AY, EIF2AK1, EIF5, ELL2, ELMO3,
ELOVL1, EMC3, ENDOD1, EP300, EPB41, EPB42, EPN2, EPOR, ERMAP, FAM117A, FAXDC2, FBXL4, FBXO34, FBXO5, FBXO7, FBXO9, FECH, FEN1, FERRY3, FGFR1OP2, FOXJ2, FOXM1, FOXO3, FRYL, FUNDC2,
FUT1, FZR1, GADD45A, GALNT6, GAPVD1, GATA1, GATD1, GCLC, GCLM, GCOM1, GFI1B, GID8, GLRX5, GMPR, GPBP1L1, GPKOW, GSPT1, GTF2B, GTPBP1, GTPBP2, GTSE1, GUCD1, GUK1, GYPA, GYPB,
GYPC, GYPE, H1-0, H2AX, H4C11, H4C3, HAGH, HAT1, HBB, HBBP1, HBD, HBEGF, HBQ1, HBS1L, HBZ, HCCA2, HCCS, HDGF, HEBP1, HECTD3, HECTD4, HEMGN, HEXIM1, HID1, HK1,
HMBS, HMMR, HPS1, HTRA2, HUS1B, ICAM4, IDH2, IFIT1B, IFT52, IGDCC4, IL15RA, ILDR1, ISCA1, ISCA2, ITSN1, JAZF1, KANK2, KAT2B, KCNN4, KDM5D, KEL, KHNYN, KIAA0232, KIF15, KIF18B,
KIF22, KIF23, KIF4A, KIFC1, KLF1, KLF13, KLF3, KMT5A, KRTAP6-3, LARP1, LBR, LIG1, LOC126147, LOC129607, LOC253012, LOC339768, LOC342979, LOC345051, LOC400084, LOC441046, LOC493829, LOC493856, LOC619207, LPIN2, LY6G5C,
LY9, LYL1, MACO1, MAD2L1BP, MAFG, MAP2K3, MAP4K5, MARCHF2, MARCHF3, MARCHF8, MARF1, MARK3, MAZ, MBNL3, MBOAT2, MED25, METAP2, MFHAS1, MFN2, MGAT3, MGC14859, MGST3, MICAL2, MIGA2, MIMS2,
MINPP1, MKI67, MKRN1, MNMIP1, MOB3C, MOSPD1, MPHOSPH9, MPP1, MRC2, MTMR12, MTMR3, MXD3, MXI1, MYBL2, MYL4, MYO7A, NAPA, NARF, NCAPG, NCAPG2, NCAPH, NCAPH2, NCEH1, NCOA4, NDEL1,
NFE2, NFIA, NFIX, NGB, NINJ2, NPL, NPRL3, NRF1, NSD2, NT5M, NTAN1, NUDT1, NUDT4, NUSAP1, OBSCN, OIP5, OPA1, OR2W3, OSBP2, PAFAH1B3, PAWR, PCBD2, PCGF5, PDCD10, PHLPP2,
PHOSPHO1, PI4K2A, PICALM, PIGQ, PIM1, PIP4K2A, PIP5K1B, PITHD1, PKMYT1, PKN2, PLEK2, PLK4, PNP, POC1B, POLL, POLR3C, PPM1A, PPME1, PPOX, PPP1R10, PPP2R1B, PPP2R5B, PPT2, PRC1, PRDX2,
PRDX6, PRIM1, PRKAB1, PRPS1, PRR5, PSMD9, PSME4, PSMF1, PTTG1, PTTG3P, R3HDM4, RAB2B, RAB6B, RABL6, RAD23A, RAD51, RAD51C, RANBP10, RANGAP1, RAPGEF2, RB1CC1, RBM38, RBX1, RCL1, RGS10,
RHAG, RHCE, RHD, RILP, RIOK3, RIPOR3, RMDN3, RMND5A, RMND5B, RNF10, RNF115, RNF123, RNF14, RNF19A, RNF40, RNF5, RPIA, RPRD1B, RRM1, RSAD2, RXRA, SACK1D, SDE2, SEC14L1, SEC14L4,
SEC62, SELENBP1, SGMS1, SH3GLB2, SHCBP1, SHLD1, SIAH2, SIVA1, SLAMF9, SLC11A2, SLC12A7, SLC14A1, SLC22A23, SLC22A4, SLC25A37, SLC25A38, SLC25A39, SLC29A1, SLC2A1, SLC30A1, SLC36A1, SLC38A5, SLC43A1, SLC4A1, SLC5A9,
SLC66A2, SLC6A8, SLC6A9, SLC7A1, SMC2, SMC4, SMOX, SNCA, SNX3, SOX15, SOX6, SPTA1, SPTB, SRF, SRSF8, SRXN1, SSBP3, ST6GALNAC4, STEAP3, STK11, STOM, STRADB, SUCO, SUV39H1, SV2C,
SWT1, TAL1, TALDO1, TANK, TBC1D22B, TBCEL, TCF3, TDRD12, TECPR2, TESC, TFDP1, TFDP2, TFRC, TLCD4, TMCC2, TMEM11, TMEM86B, TMOD1, TMPO, TMT1A, TNS1, TOP1, TP53INP2, TPRA1, TRAK2,
TRIM10, TRIM58, TRMT1L, TSG101, TSPAN5, TSPO2, TTK, TTLL12, TTPAL, TUBB1, TUBG1, TXNRD2, UBAC1, UBE2H, UBE2O, UBE2T, UBR2, UBXN6, UCP2, UGGT1, UIMC1, UROD, UROS, USP12, USP14,
USP15, USP7, USP9X, VCF1, VRK1, WDR26, WDR45, WIPI1, WIPI2, WNK1, WRN, XG, XK, XPO7, YBX3, YIPF6, YOD1, ZBTB7A, ZDHHC3, ZER1, ZMYND8, ZNF124, ZNF23, ZNF451, ZNF672,
ZSWIM4

Set: CD71+ EarlyErythroid
